protein targeting to golgi
Homo sapiens, Harmonizome dataset GO Biological Process Annotations

The process of directing proteins towards the Golgi; usually uses signals contained within the protein. (Gene Ontology, GO_0000042)

Link: http://amigo.geneontology.org/amigo/term/GO:0000042
Set type: biological process
Association: gene-biological process associations from curated gene annotations
Measurement: association by literature curation

Genes (16):
GCC1, GCC2, GOLGA1, GOLGA4, OPTN, PACS1, RAB33B, RAB6A, RGPD1, RGPD2, RGPD3, RGPD4, RGPD8, SORL1, SYS1, TRIP11
